Organism: Homo sapiens
Source: ChEA3 tissue library, all tissues
Content: genes co-expressed with the factor in samples of this tissue

Co-expressed genes (300):
HUWE1, TRRAP, PRPF8, PRRC2A, GCN1, CNOT1, SRRM2, EIF4G1, TRAPPC10, UBR4, BLTP2, UPF1, CHD4, NSD1, KDM5C, DIDO1, SRCAP, ACIN1, TRIP12, HNRNPUL1, EP300, BAZ2A, KDM3B, KMT2D, ARHGAP35,
RNF169, NUP153, UBTF, NOP9, EEF2, LARP1, PHRF1, DDX17, PCNX3, SBF1, HCFC1, SP1, PRRC2B, NUMA1, KDM2A, SUPT6H, SEC16A, INCENP, U2AF2, ILF3, LMNB1, CHD3, HNRNPL, NUP98, POLR2A,
GTF3C1, PRKDC, SF1, NUFIP2, WNK1, GATAD2A, HTT, ATXN2L, ATXN7L3, SEPTIN9, MTOR, PBX2, SNRNP200, ZC3H7B, PRR12, ADAR, KPNB1, HNRNPU, EIF3B, CREBBP, MARK2, TASOR2, ICE1, BRD2, TET3,
HDGF, SREBF2, LMNB2, KHSRP, MYH9, REXO1, MCM3AP, PLCG1, RAD23B, SMG5, HYOU1, STRN, EIF4B, IPO7, CARM1, ITPR3, RCC2, DYNC1H1, NUP205, KMT2B, ASXL1, MDN1, HDLBP, MED13, CSNK1G2,
ZDHHC5, CCAR2, PPRC1, SKI, HIRA, WDR82, TRIM28, ATXN1L, CDK12, EIF3A, DHX37, SETD1B, YBX1, RALGAPB, AP3D1, POM121, SF3A1, UBR5, CMTR1, DNM2, NACC1, PPP6R1, TAOK2, PTBP1, ZNF592,
RAB35, CNOT3, DHX38, AHCTF1, CDC42BPB, TRAF7, NUP210, SFPQ, MLLT6, SSRP1, INTS1, GLYR1, UGGT1, CIC, NSD2, MTA2, EP400, SMCR8, ISY1-RAB43, DCAF15, SPINDOC, RANGAP1, MKI67, ACACA, DHX9,
DIAPH1, CABIN1, RAI1, FBXL19, MINK1, MLEC, STRN4, IGF2R, CPSF7, CCDC88C, FBRS, SMG7, TMEM63B, GANAB, ARFGEF2, AFF4, AMBRA1, TAF15, RAPGEF1, ZNF609, MAML1, USP24, MPRIP, LMTK2, UBN1,
MYBBP1A, SYNGAP1, MOGS, ERF, STK24, LDB1, URB1, GTPBP1, ANKRD52, FAM120A, HECTD4, ABCC1, BRD1, FAM168B, GBF1, KLF13, TTLL12, BAG6, TENT4A, UBQLN1, NCOR2, CLUH, RANBP2, HEATR1, UBE3C,
PANK3, SYMPK, SMG1, USP7, BCL9L, CAD, CHD8, GNB1, MGAT5, XAB2, TRIO, SENP3, DAZAP1, DDB1, SMARCD1, AKT1, PRPF19, USP19, PTPN11, RERE, SUPT5H, ZNF646, KHNYN, SPTBN1, PIP5K1A,
SMARCC1, SLC7A1, ZMIZ2, DLST, SETD1A, RP11-1212A22.1, NSUN2, HMGXB3, HERC2, XPO6, MAZ, MTA1, GPR107, PLEC, TCF3, MACF1, LENG8, PES1, ARHGEF11, BIRC6, DDX42, QSOX2, VAV2, SCAF1, ANKRD17,
SPEN, MED13L, SPTAN1, FLNB, GTF2I, RBM12, RPTOR, LONP1, AXIN1, ACTN4, CANX, PABPC1, PSMD3, LSM14B, RCOR1, VPS13D, WIZ, FAM53B, ESYT2, ARHGEF18, INPPL1, UBP1, SMG6, SCRIB, NEURL4,
FUBP3, ATP11B, NR2C2, POLE, ANAPC2, SART1, PPP1R9B, ZNF664, SIPA1L3, NCAPD2, PKD1P1, SH3BP5L, ILRUN, HNRNPA3, PACS1, RP11-958N24.1, HNRNPUL2, CKAP5, TOPBP1, NOTCH2, RNF44, CRYBG1, TATDN2, CHERP, ALMS1

Transcription factor: TCF20 (transcription factor 20)
